# ribonucleotide binding (GO:0032553)

Organism: Homo sapiens
Source: miEAA, GO Annotations indirect mature

microRNAs (106):
- hsa-let-7b-5p
- hsa-miR-106a-5p
- hsa-miR-106b-5p
- hsa-miR-122b-3p
- hsa-miR-1234-3p
- hsa-miR-125a-3p
- hsa-miR-130b-5p
- hsa-miR-150-5p
- hsa-miR-15a-5p
- hsa-miR-16-5p
- hsa-miR-17-5p
- hsa-miR-1827
- hsa-miR-186-3p
- hsa-miR-192-5p
- hsa-miR-193b-3p
- hsa-miR-197-3p
- hsa-miR-20a-5p
- hsa-miR-20b-5p
- hsa-miR-21-3p
- hsa-miR-2114-3p
- hsa-miR-215-5p
- hsa-miR-221-5p
- hsa-miR-24-3p
- hsa-miR-302a-3p
- hsa-miR-302b-3p
- hsa-miR-302c-3p
- hsa-miR-302d-3p
- hsa-miR-302e
- hsa-miR-30a-5p
- hsa-miR-3130-5p
- hsa-miR-3157-5p
- hsa-miR-3165
- hsa-miR-3184-3p
- hsa-miR-34a-5p
- hsa-miR-3614-5p
- hsa-miR-3622b-5p
- hsa-miR-363-5p
- hsa-miR-372-3p
- hsa-miR-373-3p
- hsa-miR-3929
- hsa-miR-3934-5p
- hsa-miR-4252
- hsa-miR-4269
- hsa-miR-4325
- hsa-miR-4422
- hsa-miR-4433a-3p
- hsa-miR-4438
- hsa-miR-4455
- hsa-miR-4474-5p
- hsa-miR-4478
- hsa-miR-4482-5p
- hsa-miR-4649-3p
- hsa-miR-4668-5p
- hsa-miR-4683
- hsa-miR-4722-5p
- hsa-miR-4731-5p
- hsa-miR-4753-3p
- hsa-miR-4755-3p
- hsa-miR-4768-3p
- hsa-miR-4786-5p
- hsa-miR-4793-3p
- hsa-miR-4793-5p
- hsa-miR-485-5p
- hsa-miR-5003-5p
- hsa-miR-500b-3p
- hsa-miR-5089-5p
- hsa-miR-512-3p
- hsa-miR-5197-5p
- hsa-miR-519d-3p
- hsa-miR-520a-3p
- hsa-miR-520b-3p
- hsa-miR-520c-3p
- hsa-miR-520d-3p
- hsa-miR-520e-3p
- hsa-miR-520g-3p
- hsa-miR-520h
- hsa-miR-526b-3p
- hsa-miR-548e-5p
- hsa-miR-5582-5p
- hsa-miR-5589-5p
- hsa-miR-606
- hsa-miR-619-5p
- hsa-miR-6502-3p
- hsa-miR-6506-5p
- hsa-miR-665
- hsa-miR-6715b-5p
- hsa-miR-6745
- hsa-miR-6747-3p
- hsa-miR-6778-3p
- hsa-miR-6790-3p
- hsa-miR-6807-5p
- hsa-miR-6808-5p
- hsa-miR-6821-3p
- hsa-miR-6823-3p
- hsa-miR-6884-5p
- hsa-miR-6888-5p
- hsa-miR-6893-5p
- hsa-miR-7107-5p
- hsa-miR-7151-3p
- hsa-miR-7160-5p
- hsa-miR-764
- hsa-miR-8073
- hsa-miR-8086
- hsa-miR-888-3p
- hsa-miR-93-5p
- hsa-miR-940
